phagocytosis, engulfment
Danio rerio, Gene Ontology annotations

The internalization of bacteria, immune complexes and other particulate matter or of an apoptotic cell by phagocytosis, including the membrane and cytoskeletal processes required, which involves one of three mechanisms: zippering of pseudopods around a target via repeated receptor-ligand interactions, sinking of the target directly into plasma membrane of the phagocytosing cell, or induced uptake via an enhanced membrane ruffling of the phagocytosing cell similar to macropinocytosis.

Identifier: GO:0006911
Parent terms: is a plasma membrane invagination; part of phagocytosis
Child terms with annotated genes: engulfment of apoptotic cell (7); cytoskeletal rearrangement involved in phagocytosis, engulfment (1)
Aspect: biological process
Evidence codes: IBA biological aspect of ancestor; IMP mutant phenotype

Genes annotated directly (3):
- arhgap25 (Rho GTPase activating protein 25): involved in, IBA
- vamp7 (vesicle associated membrane protein 7): involved in, IBA
- ywhaba (tyrosine 3-monooxygenase/tryptophan 5-monooxygenase activation protein, beta polypeptide a): acts upstream of or within, IMP PMID:21208897

Further genes annotated to more specific terms (7):
adgrb1a, havcr1, xkr6a, xkr6b, xkr8.1, xkr8.2, xkr8.4
